True Hermaphroditism (Disorder)
Homo sapiens, Harmonizome dataset DisGeNET Gene-Disease Associations

Link: https://www.disgenet.org/browser/0/1/0/C0266361
Set type: disease
Association: gene-disease associations curated from genetic association studies
Measurement: genetic association by data aggregation from genome-wide association and other genetic association studies

Genes (27):
- AMH (anti-Mullerian hormone)
- AR (androgen receptor)
- B9D1 (B9 domain containing 1)
- B9D2 (B9 domain containing 2)
- CC2D2A (coiled-coil and C2 domain containing 2A)
- CEP290 (centrosomal protein 290)
- CEP55 (centrosomal protein 55)
- COX7B (cytochrome c oxidase subunit 7B)
- CSPP1 (centrosome and spindle pole associated protein 1)
- GNRH2 (gonadotropin releasing hormone 2)
- HCCS (holocytochrome c synthase)
- MKS1 (MKS transition zone complex subunit 1)
- NDUFB11 (NADH:ubiquinone oxidoreductase subunit B11)
- NR5A1 (nuclear receptor subfamily 5 group A member 1)
- RPGRIP1 (RPGR interacting protein 1)
- RPGRIP1L (RPGRIP1 like)
- RSPO1 (R-spondin 1)
- SOX9 (SRY-box transcription factor 9)
- SRY (sex determining region Y)
- TCTN2 (tectonic family member 2)
- TMEM107 (transmembrane protein 107)
- TMEM216 (transmembrane protein 216)
- TMEM231 (transmembrane protein 231)
- TMEM67 (transmembrane protein 67)
- WDPCP (WD repeat containing planar cell polarity effector)
- WNT4 (Wnt family member 4)
- WT1 (WT1 transcription factor)
